TFIIB-class transcription factor binding
Sus scrofa, Gene Ontology annotations

Binding to a general RNA polymerase II transcription factor of the TFIIB class, one of the factors involved in formation of the preinitiation complex (PIC) by RNA polymerase II.

Identifier: GO:0001093
Parent terms: is a RNA polymerase II general transcription initiation factor binding
Aspect: molecular function
Evidence codes: IEA electronic annotation

Genes annotated directly (2):
- ESR1 (estrogen receptor 1): enables, IEA
- FOXF2 (forkhead box F2): enables, IEA
